Organism: Homo sapiens
Source: miEAA, miRTarBase mature

microRNAs (14):
- hsa-let-7a-5p
- hsa-miR-20a-5p
- hsa-miR-193b-3p
- hsa-miR-106b-5p
- hsa-miR-485-5p
- hsa-miR-7-5p
- hsa-miR-17-5p
- hsa-let-7b-5p
- hsa-miR-519d-3p
- hsa-miR-485-3p
- hsa-miR-93-5p
- hsa-miR-20b-5p
- hsa-miR-377-3p
- hsa-let-7f-5p

microRNA set: GBF1
